Set: PMC5573726-41598 2017 10189 MOESM2 ESM.xlsx-miR-34b Vs Target Scan 34b-5p-Up Reg Genes Total 42
Species: Homo sapiens
Database: Enrichr library Rummagene signatures
Study: PMC5573726
Set type: gene sets mined from supplementary tables of open-access papers
Resource: https://rummagene.com/

Labelled up (42):
- AHNAK (AHNAK nucleoprotein)
- ALAS1 (5'-aminolevulinate synthase 1)
- ALDH1A3 (aldehyde dehydrogenase 1 family member A3)
- ANKFY1 (ankyrin repeat and FYVE domain containing 1)
- BICD2 (BICD cargo adaptor 2)
- BTBD2 (BTB domain containing 2)
- CMBL (carboxymethylenebutenolidase homolog)
- CNKSR3 (CNKSR family member 3)
- DCTN5 (dynactin subunit 5)
- ECHDC3 (enoyl-CoA hydratase domain containing 3)
- EHD1 (EH domain containing 1)
- FNBP1 (formin binding protein 1)
- GBP1 (guanylate binding protein 1)
- GBP2 (guanylate binding protein 2)
- GBP3 (guanylate binding protein 3)
- GSTM4 (glutathione S-transferase mu 4)
- H2BC5 (H2B clustered histone 5)
- HIPK2 (homeodomain interacting protein kinase 2)
- HMGB2 (high mobility group box 2)
- IL10RB (interleukin 10 receptor subunit beta)
- ITPRIPL2 (ITPRIP like 2)
- LPP (LIM domain containing preferred translocation partner in lipoma)
- MAP4K2 (mitogen-activated protein kinase kinase kinase kinase 2)
- MXD4 (MAX dimerization protein 4)
- MYL9 (myosin light chain 9)
- MYO18A (myosin XVIIIA)
- NEK6 (NIMA related kinase 6)
- NFAT5 (nuclear factor of activated T cells 5)
- NFIX (nuclear factor I X)
- PAK2 (p21 (RAC1) activated kinase 2)
- PEX11B (peroxisomal biogenesis factor 11 beta)
- PIK3R2 (phosphoinositide-3-kinase regulatory subunit 2)
- PTPRF (protein tyrosine phosphatase receptor type F)
- RRAGC (Ras related GTP binding C)
- SLC25A42 (solute carrier family 25 member 42)
- STC1 (stanniocalcin 1)
- STX4 (syntaxin 4)
- TPRG1L (tumor protein p63 regulated 1 like)
- TSC1 (TSC complex subunit 1)
- VPS41 (VPS41 subunit of HOPS complex)
- YOD1 (YOD1 deubiquitinase)
- ZMAT3 (zinc finger matrin-type 3)
